Organism: Homo sapiens
Source: Enrichr library Virus-Host PPI P-HIPSTer 2020
Set type: human proteins that interact, or are predicted to interact, with a virus or viral protein
Resource: http://phipster.org/

Genes (22):
APP, BRCA1, CDK2, CTNNB1, CUL1, CUL3, CUL4B, EGFR, GRB2, NPM1, SFN, SRC, STAT1, STAT3, TCERG1, VARS1, YWHAB, YWHAE, YWHAG, YWHAH, YWHAQ, YWHAZ

Gene list: Variola virus hypothetical protein (gene: I1L)
